NLK (nemo like kinase)
Homo sapiens, KEA3, GTEx.coexp library

Content: genes co-expressed with the kinase across GTEx samples

Co-expressed genes (300):
AAK1, ABHD8, ADCY1, ADGRA1, ADGRB2, AGBL4, AJAP1, AK5, ANKRD24, AP3M2, ARNT2, ASPNAT, ASTN1, ATCAY, ATL1, ATP6V1A, ATP6V1C1, ATRNL1, ATXN7L3, B3GAT1, BEX5, BHLHA9, BRINP1, BRINP2, BRSK1,
BTRC, C11orf87, C1orf216, C2CD4C, C2orf80, CABP1, CACNG3, CACNG7, CADM2, CALM3, CAMK1G, CAMK2A, CAMK2N1, CASKIN1, CBLN2, CBLN4, CCDC184, CCK, CDH8, CDH9, CDIP1, CDK5, CDK5R1, CDK5R2, CEND1,
CEP15, CHN1, CHRM1, CHRNB2, CIT, CLEC2L, CNTNAP2, CNTNAP5, COL26A1, CRACDL, CREG2, CSMD1, CSRNP3, CTNNA2, DAGLA, DGKZ, DLG2, DLGAP1, DLGAP1-AS4, DLGAP2, DNAJC6, DOC2A, DOCK3, DPF1, DPP10,
DPP10-AS1, EIF4E1B, ELAVL2, ELAVL4, ELFN2, ENC1, EPB41L1, EPHA5, EPHX4, ERC2, FAIM2, FAM120A2P, FAM163B, FAM169A, FAM217B, FAM81A, FBXO41, FOXG1, FREM3, FRMPD4, FSD1, FXYD7, GABBR2, GABRA3, GABRB3,
GABRG2, GAP43, GDAP1, GDAP1L1, GLRB, GNB1, GNG3, GPR45, GRIA2, GRIA3, GRIN1, GRIN2A, GRIN2B, GRM7, HAPLN4, HCN1, HECW1, HSD11B1L, HTR1A, HTR3B, IDS, IQSEC1, ITPKA, JPH3, KBTBD11,
KCNAB2, KCNC2, KCNH3, KCNIP4, KCNJ4, KCNQ3, KCNS1, KCNS2, KCNV1, KCTD16, KIAA1549L, KIF1A, KIF3A, KIF3C, KIF5A, KIFAP3, LANCL2, LGI3, LIMK1, LINC00507, LINC01007, LINC01102, LINC01122, LINC01168, LINC01234,
LINC01361, LINC01414, LINC01476, LINC01721, LINC01793, LINC02217, LINC02389, LINGO1, LMO4, LRFN2, LRFN5, LRRC4C, LRRC8B, LRRTM2, LRRTM4, LY86-AS1, MAP1A, MAP2, MAP3K10, MAP7D2, MAPK10, MCF2L2, MCHR2, MDGA2, MGAT5B,
MIR124-2HG, MLLT11, MOAP1, MORN4, MPPED1, MTA3, MYO5A, NALF1, NAP1L2, NAPB, NCALD, NCAM2, NECAB1, NEFM, NELL1, NELL2, NPM2, NR2F1-AS1, NRCAM, NRG3, NRGN, NRSN1, NRSN2, NSF, NYAP1,
OLFM1, OLFM3, OR14I1, PACSIN1, PCDH8, PDXP, PEX5L, PGBD5, PGM2L1, PHF24, PHYHIPL, PI4KA, PIN1, PLPPR5, PNMA2, PNMA3, PNMA8A, PNMA8B, PPFIA2, PPP2R2B, PPP4R4, PRKAR1B, PTPRD-DT, PTPRN2, PTPRT,
R3HDM1, RAB3A, RAB6B, RASGRF2, RGS4, RIMKLA, RIMS2, RIMS3, RNF157, RNF208, RNFT2, RORB, RPH3A, RTN3, RTP1, RUNDC3A, RXFP1, SAMD12, SCAMP5, SCN1A, SCN3B, SEPTIN3, SEPTIN5, SERP2, SERPINI1,
SHC3, SLC17A7, SLC30A3, SLC39A10, SLC4A10, SLC6A17, SLITRK1, SLITRK5, SMIM10L2A, SMIM10L2B, SMIM43, SNCB, SNPH, SNTG1, SOHLH1, STK32C, STMN1, STMN3, STOML1, STX1A, SULT4A1, SVOP, SYN1, SYN2, SYN3,
SYNJ1, SYP, SYT1, SYT13, TAFA1, TAFA2, TAGLN3, TBR1, TESPA1, TMEM132D, TMEM132E-DT, TPPP, TSPYL1, VAMP2, VSNL1, VSTM2A, VSTM2A-OT1, VXN, WDR7, WSB2, YWHAG, YWHAH, ZDHHC22, ZMAT4, ZNF365
